Morc3 (microrchidia 3)
Mus musculus, ChIP-Atlas target genes

Method: ChIP-seq peaks within 1 kb of the transcription start site, averaged over public experiments; at most 1,000 genes are listed

Genes ranked by mean peak score (1000):
Sspn, Asmt, Oasl1, Inpp5f, Sfi1, Mfap2, Nnat, Nap1l5, Rwdd1, Plagl1, Tbl1xr1, Peg3, Dcp1b, Mcts2, Ube2i, Brpf1, Adgrl1, Ppp1r37, Sgpl1, Trim80, Ssbp2, Cdiptos, Cdipt, Sgce, Peg10,
Vmn2r4, Sfswap, Wwox, Calm3, Snurf, Snrpn, Hoxd11, Als2, Zfp668, Taf6, Cnpy4, Tas2r134, Tjp3, Zranb2, Ipo13, Kmt2d, Zfp335, Kmt2a, Flcn, Dnajb12, Eftud2, Dnaaf19, Kdm3a, Xpnpep3, St13,
Mrps23, Clcn4, Pdap1, Bud31, Smarcd2, Uspl1, Zfat, Psmd3, Eef1a1, Rsl24d1, Zranb1, Cops7a, Cdca7, Dhps, Zcwpw2, Azi2, Ap1g1, Supv3l1, Psmd1, Yars1, S100pbp, Eif3b, Eif4b, Ankrd10, Gga1,
Cmss1, Meiosin, Rpl3, Zbtb37, Trmo, Zfp1, Rad51ap1, Ferry3, Rhbdd3, Ewsr1, Tmed1, Acbd5, Fkbp6, Pcm1, Stag3, Sf3b3, Gpc2, Cog4, U2surp, Dars1, Dhx9, Gnb2, Tex2, Rpl35a, Iqcg,
Casz1, Phf5a, Aco2, Zbtb21, Nup93, Xpot, Bglap3, Dph6, Txnl4b, Srek1, Dhx38, Slc35e2, Dux, Trrap, Ercc2, Schip1, Eps15, Gabpb2, Rbl1, H3f3b, Rbsn, Fus, Znfx1, Mest, Vars1,
Pbk, D17H6S56E-5, Suclg1, Pnpla1, Nop58, Ccng2, Axin2, Arid3a, Actr3, Arhgap11a, Rpia, Maz, Exd1, Chp1, Cdk5rap2, Zrsr2-ps1, Commd1, Zfp869, Erdr1x, Akt2, Dync1li2, Dynlt2a2, Dynlt2a3, Ermardl2, Klhdc10,
Mcph1, Rap2a, Ptma, Telo2, Morf4l1, Ccdc9, Tyw5, Maip1, Gar1, Rgl2, Nr1h2, Rps26, Foxf1, Pdcd5, Ndufs7, Pradc1, Pes1, Cct7, Syt7, Rpl21, Jrk, Insr, Eif4a1, Hsp90ab1, Skp1,
Mmp15, Usp1, Impact, Rps20, Pafah1b1, Taok3, Gins3, Gosr2, Atf4, Tcf25, Mobp, Nr1d2, Kcnj4, Cntnap2, Rbm48, Pex1, Drc8, Kcnb1, Ddx39b, 2410002F23Rik, Stam, Esyt2, Ndrg3, Mettl1, Eef1akmt3,
Atxn2l, Samd1, Prdm6, Itgb1bp1, Ctnna3, Cpsf3, Tcte3, Rab11b, Ermardl1, Rmp64, Ccdc158, Ice1, Riok2, Tsn, Rpl19, Tsku, Sh3glb1, Rps23, Thbs3, Mtx1, Srd5a1, Phrf1, Nsun2, Timm22, Tfdp1,
Plekhg4, Adprs, Ptges2, Actb, Selenof, Hs2st1, Klf1, Ubr5, Rsrc1, Mthfd2, Gtf2ird2, Atxn7l2, Arhgap35, Exosc5, Bckdha, Vps16, Tmem43, Pced1a, Chchd4, Hdac2, Tsc1, Tinf2, Pde8a, Hjurp, A730008H23Rik,
Lsr, Fam187b, Trip12, Mphosph6, Mllt1, Fbxo36, Rsad1, Hexim1, Ufc1, Nfyc, Pcbp2, Mdm2, Cd164, Kbtbd7, Hnrnpa3, Hexim2, Rpsa, Immt, Sfxn5, Ppm1a, Gm4925, Arl1, Tex10, Zbtb40, Utp18,
Mbtd1, Rptor, Gm27021, Emc8, Cox4i1, Nucleolin, Oga, Mrpl2, Map2k7, Klc4, Cenpu, Cdt1, Ints4, Cux2, Usp3, Cactin, Tjp2, Septin2, Pus10, Hdlbp, Sec61b, Alg2, Map2k2, Mrgpra2a, Srrm2,
Nup62, Il4i1b, Eri1, Atf7ip, Atf5, Syt14, Hnrnpm, Gtf3c4, Ddx31, Uhrf1, Tmem250, Mettl25, Gpr19, Cnbp, Ccdc59, Zmynd12, Zfp367, Rrm1, Ppcs, Ndufb3, Hycc2, Crebzf, Zmym2, Rabl6, Pias3,
Phf7, E2f6, Bap1, Rfx1, Tbcb, Polr2i, Klhl24, Polr1has, Polr1h, Kmt5b, Inafm2, Ell, Rps19, Rbm14, Gm21992, Sumo3, Rps27a, Clhc1, Mrto4, Emc1, Cpsf1, Rps13, Mtf2, Dnajb1, Xpo1,
Vac14, Ubc, Neurl4, Gmfb, 2810408A11Rik, Kbtbd6, Srsf7, Slc16a1, Pts, Tdrd3, Mrpl11, Atic, Pax2, Hspa4, Akap19, Suds3, Setd1a, Ostc, Nopchap1, Blcap, Usp22, Rps16, Rab8a, Tbc1d17, Ifrd2,
Akt1s1, Alyref2, Mtbp, Mrpl13, Wasf1, Mga, Ftl1, Clk4, Cdc40, BC049762, Xpo6, Slc3a2, Prepl, Ipo7, Camkmt, Ppp1r10, Pou2f1, Mrps18b, Klf10, Aip, Usp29, Ddx43, Chmp6, Cdc42bpb, Piezo1,
Psmg2, Mcm7, Cep76, Ap4m1, Zmiz1, Tmem198b, H3c15, H3c14, Etv6, Dnajc14, Polr1g, Cstf1, Aurka, Cdk11b, Phf12, C2cd5, Slc16a6, Rheb, Fitm2, Arsg, Naf1, Xtbd1, Nptx1, Klf2, Fzd2,
Cul5, Pabpc1, 1810009A15Rik, Unk, Srrt, Dedd, Vps26c, Smarca5, Raf1, Mrps7, Gga3, Gatad2a, Ddx5, Nudt1, Cbx8, Tcf7l2, Ctif, Pprc1, Dbr1, Pcid2, Lsm4, Ddx49, Cul4a, Cope, Pogz,
Dpagt1, Sowaha, Rpl10a, Rpl11, Tigd5, Eef1d, Cry1, Tal1, Slc35b2, Plekhg1, Lsg1, Spp1, Med23, Spred3, Ggn, Notch2, Hnrnpr, Flywch1, Srsf2, Serp1, Ogdh, Mfsd11, Fdxacb1, Eif2a, Cfap68,
Terf2, Rab6a, Fam53c, Rpl12, Lrsam1, Upf3a, Kcnd3, B9d1, Npas2, Nin, Nfix, Lrrc8a, Asxl1, Trank1, Taf9, Rad17, Prcp, Ddias, Alg13, Ak6, Zyg11a, Zmym5, Csde1, Twf1, Tma16,
Ppp2r5c, Atp5mg, Ankrd13a, Ubxn7, Tsc22d1, Hoxc11, Fbxo8, Cep44, Atp6v0c, Zwilch, Rpl4, Ino80, Zfp661, Mrps5, Hsp90aa1, Sim2, Prcc, Phf23, Ints10, Vcf1, Eif5a, Dhx8, Mtnap1, Nme6, Tut4,
Rnf216, Pxdc1, Pgls, Mllt6, Klf13, Hand2, Pnpla6, Kat6a, Srsf1, Rad23b, Kmt5a, Get3, Foxl2, Foxc2, Dcaf1, Adcy5, Foxe1, Fscn2, Scaf1, Hspa9, Ercc6l2, Zbtb2, Xrra1, Spcs2, Fignl2,
Ube2g1, Rtn3, Hoxd9, Nrg1, Cul1, Avl9, Thap1, Ptbp3, Hmga2, Nkx2-4, Klf11, Hoxd13, Elfn1, Cdca7l, Zc3h8, Snrpa, N4bp2, Erf, Cfap20, Cc2d1a, BC024978, Brme1, Tango6, Ss18l1, Psma7,
Lrr1, Tex19.1, Slc39a3, Mnt, Gtpbp6, Ube2g2, Mnd1, Lingo1, Hdgfl3, Cbfb, Tlk2, Tet3, Crtap, Cltc, Tmem143, Syngr4, Hmgxb4, Fbxo11, Fam78b, Ccdc107, Amd2, Amd1, Tmem39b, Rad23a, Gsc,
Atrnl1, Slc33a1, Rmnd1, Nup153, Ndufaf3, Mrgpra2b, Kansl3, Gatad2b, Cited1, Dcph1, Raly, Rabgap1l, Ppp5c, Mob1b, Map1lc3b, Hs6st3, Gab1, Fut10, En2, Dnaja1, Asph, Riox1, Mphosph9, Hoxc13, Ddx27,
Mtrfr, Ppp1r2, Npm1, Grm4, Yrdc, Wdr43, Trappc9, Smad1, Pde8b, Mif, Atp5mc3, Alx3, 1110065P20Rik, Tomt, Smc6, Lamtor1, Hoxa4, Gm2237, Gen1, Cecr2, Cacna2d3, Bpnt2, Ubtf, Rps29, Rnf4,
Per2, Ecpas, Chmp3, Alg8, Tbl1x, Slc35b1, Shisa8, Pbrm1, Nup205, Kin, Gorasp2, Dmtn, Atp5f1c, Zfp280d, Yy1, Tpt1, Tbck, Rpl27a, Rab5if, Matr3, Arl15, Aimp1, Zfp11, Ube2q1, Tasor,
Snx2, Snx18, Rita1, Ptcd1, Pan2, Nr2f6, Mis18bp1, Map1lc3a, Gpn3, Fam216a, Ddx54, Dars2, Cpsf4, St3gal5, Slx4ip, Rexo1, Pafah1b3, Mkks, Galnt7, Diaph1, Chd3, Traf7, Sde2, Kcnc4, Frg2f1,
Foxj3, Cnpy1, Cdh22, Vdac1, Usp35, Trim67, Tmem131l, She, Kctd21, Atg16l2, Tuba1a, Rmi1, Pum2, Hnrnpk, H3c6, Foxd4, Xkr5, Tcf3, Stag1, Pskh1, Plxnc1, Pcif1, Nucks1, Arhgap12, Zfp507,
Tyw3, Syne2, Srd5a3, Slc10a7, Sin3b, Sdf4, Rxylt1, Rbmxl1, Rassf10, Ppp2ca, Polg, Plcb4, Ndrg4, Mterf1b, Msh6, Gtf3c6, Fam117a, Cryz, Ciart, Cenps, Bag6, B3galt6, Stip1, Sh2b1, Rpl38,
Rexo2, Pax7, Mn1, Lrrc58, Cdv3, Armc8, Brd10, Ubald1, Rps6ka5, Rnf217, Prrc2c, Pknox2, Nup85, Lrfn1, Hmgn2, Ddhd1, Cdkn2c, Aen, Adam10, AW549877, Wee1, Scamp1, Rrbp1, Mycbp2, Mrpl34,
Lipt2, Kif26b, Hoxa5, Gm3636, Fam43b, Dclre1b, Cgas, Celsr3, Bmi1, Ap4b1, Abhd8, Xrn1, Stox2, Sox18, Slc43a2, Phyhipl, H3c13, H2bc18, H1f2, Gpbp1, Gnpnat1, Emx1, Dmrt3, Ccdc102a, Bhlhe22,
Zfp518a, Zeb2, Trio, Slc25a39, Runx3, Rab4a, Prmt8, Nek2, Man1c1, Ivns1abp, Foxe3, Cnot1, Cebpa, Zfp687, Zfp105, Tra2b, Tbx18, Srsf5, Sdhaf2, Rmnd5a, Rbmxl2, Plxnd1, Med12l, Kdm3b, Hyal2,
Gadd45gip1, Cpsf7, Btg3, 1110032F04Rik, Tpr, Tank, Sp4, Scube1, Pak1, Odr4, Nfrkb, Mybbp1a, Mael, Jpt1, Iqgap2, Hacd1, Fnip1, Fbxl20, Ankrd37, Vps28, Urb2, Taf5l, Mrpl54, Mrm2, Ilkap,
Habp4, Gtf2ird1, Dag1, Atad3a, Zfp511, Zbtb18, Zbed3, Tubgcp2, Slc39a9, Sart3, Oaz1, Ndel1, Nacc1, Mdga2, Maml3, Iscu, Foxl1, Erh, Dynll1, Dus2, Dtnbp1, Dlx6, Ddx28, Banp, B3glct,
Ankhd1, Agfg2, Zfp821, Zc3h15, Ywhae, Wwc2, Samd4, Ncapd2, Mrpl51, Hbp1, Enah, Elmod2, Comtd1, A430057M04Rik, Trp73, Ssbp3, Smg7, Sipa1l1, Rps28, Paip2, Ndufa7, Nabp1, Kcng3, Eif4h, Ddx18,
Dctn6, Cycs, Cnpy2, Anapc5, Zfp609, Zdbf2, Vps37a, Tmem245, Tmem132e, Slc9d1, Sp1, Rps27rt, Rab13, Prdm4, Peli2, Nfia, Mex3a, Hyou1, Gga2, Get1, Dcun1d2, Cxadr, Cnot7, Chst2, Birc6,
Atxn2, Aldh1a2, 2810459M11Rik, Znrf1, Spint1, Mnmip1, Runx1t1, Pkm, Pdik1l, Slc72a1, Kirrel1, Gadd45g, Etv4, Ctdsp2, Cops3, Ckap2, Ascl2, Arl2, Tjp1, Stt3b, Srxn1, Ptpn9, Nkx6-1, Mthfsl, Kmt2c,
H2ac19, H2ac18, Flvcr1, Fgfr3, Cox7a2l, Ccsap, Camsap3, Arl8b, Abl2, Sh3rf3, Rnf24, Nkd1, Naa50, Hoxa13, H2ax, Fkbp5, Fgf12, Ddx42, Ccdc47, Camta1, Atp6v1a, Uqcrq, Twist1, Tfap2a, Tead1,
Susd6, Septin11, Rpe, Pth1r, Polr3f, Npr3, Mme, Kcnq3, Galnt3, Epc1, Dzank1, Dsel, Dpf3, Atp6v0e, Atoh8, Agbl5, Vti1b, Ufm1, Twist2, Ttc39b, Supt16, Slc18a1, Rps7, Rps5, Ptprk
